GO term: NLS-bearing protein import into nucleus
Species: Arabidopsis thaliana
Database: Gene Ontology annotations
Description: The directed movement of a protein bearing a nuclear localization signal (NLS) from the cytoplasm into the nucleus, across the nuclear envelope.
Identifier: GO:0006607
Synonyms: NLS-bearing substrate import into cell nucleus; NLS-bearing substrate import into nucleus; NLS-bearing substrate transport from cytoplasm to nucleus; NLS-bearing substrate-nucleus import
Parent terms: is a protein import into nucleus
Aspect: biological process
Evidence codes: IBA biological aspect of ancestor; IMP mutant phenotype

Genes annotated directly (2):
- IMPA-1 (importin alpha isoform 1): involved in, IMP PMID:37676567; IBA
- IMPA-2 (importin alpha isoform 2): involved in, IMP PMID:37676567; IBA

Genes annotated directly: involved in, IBA (10):
- MOS6 (ARM repeat superfamily protein)
- IMPA-4 (importin alpha isoform 4)
- IMPA-6 (importin alpha isoform 6)
- AT3G16310 (mitotic phosphoprotein N' end (MPPN) family protein)
- AT1G24310 (nuclear pore complex protein)
- IMPA-9 (importin alpha isoform 9)
- IMPA-8 (importin alpha isoform 8)
- IMPA-5 (importin alpha isoform 5)
- AT5G49305 (importin subunit alpha)
- IMPA-7 (importin alpha isoform 7)
